Transcription factor: ZFP90 (ZFP90 zinc finger protein)
Species: Homo sapiens
Database: DoRothEA, low-confidence levels D and E
Confidence scale: A (highest, curated) to E (lowest, predicted from motifs or co-expression)

Confidence E, positive mode of regulation (524):
ABCA6, ABI2, ABRAXAS1, ABTB1, ACBD6, ACD, AGBL3, AGBL5, AKIP1, AMOT, AMZ2, ANKAR, ANKMY2, ANKRD13D, ANKRD26, ANKRD44, ANKRD6, AP3M2, AP4B1, APAF1, APH1B, APLF, APOBEC3D, APOBEC3F, ARHGAP19,
ARHGAP44, ARHGEF6, ARL10, ARL6, ARL6IP6, ARPIN, ATF7IP, ATG12, ATG4C, ATM, ATP1B2, ATXN3, ATXN7L1, BAZ2B, BBOF1, BBS9, BBX, BICRAL, BIVM, BLOC1S5, BMI1, BMP4, BPTF, BRD10, BTBD8,
BTN2A1, BTN2A2, BTN3A1, BTN3A2, BTN3A3, BTRC, C12orf60, C12orf76, C18orf54, C1QTNF7, C2CD3, C2CD5, C2orf81, C9orf85, CARF, CASP8AP2, CATSPERE, CBLN3, CCDC152, CCDC171, CCDC191, CCDC28A, CCDC30, CCDC66, CCDC74B,
CCDC90B, CCDC92, CDAN1, CDC16, CDK19, CDKN1B, CEP112, CEP120, CEP126, CEP162, CEP164, CEP170, CEP19, CEP290, CEP295, CEP44, CEP57L1, CEP68, CEP89, CEP97, CETN3, CHD3, CHST12, CHST14, CIBAR1,
CLASP2, CNPY4, CNTLN, CNTRL, COA5, COX11, CPEB1, CRBN, CREB1, CREB3L4, CREBL2, CRMP1, CRYZL1, CSNK1G3, CTPS2, CUBN, CYP2U1, CZIB, DCAF17, DEMA1, DENND10, DFFB, DISP1, DMTF1, DNAAF9,
DORIP1, DPY19L4, DRAM2, DTWD1, DUT, DYNC2LI1, DYNLT2B, DZIP3, ECM2, EFCAB7, EFHC1, EHMT2, EIF2AK2, EIF2D, EIF4G1, EIF5A, ELP2, ERCC3, EVC, EXD2, EXOC1, EZH1, FAM111A, FAM117A, FAM117B,
FAM149B1, FAM161A, FAM171B, FAM216A, FAM227B, FAM228B, FANCG, FBXL2, FBXL4, FBXO17, FIG4, FKBP7, FMR1, FPGT, FUT8, GAB1, GALNT11, GATAD1, GET1, GIMAP2, GLT8D1, GLT8D2, GMPR2, GNB5, GOPC,
GPALPP1, GPRASP2, GPRASP3, GPX8, HACD4, HEATR6, HELQ, HEMK2, HERC5, HERPUD2, HMGCLL1, HNMT, HNRNPA1L2, HPS3, HSD17B11, HSDL1, HSPA9, ICE2, IDS, IFIT1, IFNG, IFT46, IFT74, IFT80, IGIP,
IL2, ING4, INPP4A, INTS4, INVS, IQCK, JAM2, KATNAL1, KBTBD3, KCTD7, KIAA0753, KIAA1328, KIDINS220, KIF3A, KIF3C, KLF8, KLHDC1, KMT2A, KPNA5, KRABD4, L3MBTL3, LCA5, LETMD1, LIAS, LIPT1,
LIX1L, LRCH3, LRRC27, LRRC37A3, LRRC37B, LRRCC1, MAP3K12, MAP3K4, MAPK3, MARF1, MBD5, MBOAT2, MED7, MEGF6, METTL4, METTL6, MEX3B, MINDY2, MINDY3, MITD1, MLH3, MLLT3, MNS1, MORC3, MORN4,
MPHOSPH8, MPV17, MTA3, MTNAP1, MTX3, N4BP2L2, NAALAD2, NAB1, NAP1L1, NBPF1, NBPF11, NDE1, NEK1, NEK11, NHLRC4, NKAP, NMNAT3, NMT2, NOL8, NPHP1, NPHP3, NSL1, NTAN1, NUDT3, NVL,
OGG1, ORC3, OSGEPL1, P2RX7, PABPC5, PARP11, PBX3, PCM1, PCMTD1, PCMTD2, PCNX4, PCYOX1L, PHF14, PIGC, PIP4K2B, PLA2R1, PLCD1, PLXDC2, PLXNC1, POGLUT2, POGZ, POLI, PON2, POU6F1, PPM1K,
PPM1M, PPP1R21, PRIMPOL, PRMT2, PRTFDC1, PSIP1, PTCD2, PTGR3, PURG, PXK, R3HDM2, RAB28, RAD51D, RARG, RASA1, RASSF9, RBL1, RBM41, RBM43, RBMX2, RBPJ, RCBTB2, RESF1, RFTN2, RGL2,
RNASEL, RNF144A, RNF146, RPL15, RUFY2, RUFY3, S100PBP, SANBR, SCAI, SDCCAG8, SEMA4F, SENP7, SETDB2, SH3YL1, SLC24A1, SLC29A3, SLC35A1, SLC35A5, SLC35E2B, SLC38A6, SLC39A10, SLC40A1, SLC66A3, SLFN12, SMARCAL1,
SMC6, SMIM14, SMIM8, SMURF2, SNRNP48, SNX14, SOS1, SP110, SPACA9, SPATA6, SPATA7, SPEF2, SPIN1, SPIN3, SPMIP4, SRGAP2, SSBP2, STAMBPL1, STARD3NL, STX7, SUFU, SULT1C4, SUPT20H, SUPT3H, SWT1,
TASOR, TBC1D19, TBC1D5, TBCK, TBX19, TCEA2, TCEAL8, TCEANC, TCEANC2, TCFL5, TCTN1, TCTN2, TDRD3, TDRD7, TDRP, TET1, TFCP2, THAP6, THAP9, THYN1, TIGD7, TK2, TLCD5, TMEM107, TMEM14A,
TMEM185A, TMEM260, TMEM50B, TMEM71, TMOD2, TNK2, TOGARAM1, TPGS2, TRAF1, TRANK1, TRAPPC2, TRIQK, TRMT10B, TSLIG2, TTC21B, TTC5, TTLL3, TUBG2, TULP3, TXLNB, UBE3B, UBTD2, ULK2, USP4, USP49,
VIPAS39, VMA22, VPS41, VPS50, VPS8, WBP1, WDR41, WDR48, WDR54, WDR70, WIPF1, XAF1, YEATS2, YIPF4, ZBED11, ZBED8, ZBTB1, ZBTB25, ZBTB26, ZC2HC1A, ZC4H2, ZCCHC7, ZDHHC17, ZFP14, ZFP2,
ZFP28, ZFP30, ZFP37, ZFP62, ZFP69, ZFP82, ZFTA, ZFYVE16, ZKSCAN3, ZKSCAN7, ZMYM1, ZMYM4, ZNF135, ZNF175, ZNF182, ZNF184, ZNF197, ZNF211, ZNF214, ZNF22, ZNF225, ZNF227, ZNF234, ZNF235, ZNF251,
ZNF260, ZNF280D, ZNF286A, ZNF32, ZNF322, ZNF346, ZNF347, ZNF354C, ZNF391, ZNF397, ZNF415, ZNF445, ZNF471, ZNF501, ZNF510, ZNF512, ZNF519, ZNF527, ZNF528, ZNF546, ZNF558, ZNF559, ZNF563, ZNF568, ZNF571,
ZNF577, ZNF585A, ZNF585B, ZNF594, ZNF607, ZNF610, ZNF611, ZNF616, ZNF624, ZNF626, ZNF638, ZNF674, ZNF736, ZNF737, ZNF775, ZNF788P, ZNF83, ZNF836, ZNF84, ZNF843, ZNF846, ZSCAN26, ZSCAN30, ZSWIM7
